intrinsic apoptotic signaling pathway by p53 class mediator
Danio rerio, Gene Ontology annotations

The series of molecular signals in which an intracellular signal is conveyed to trigger the apoptotic death of a cell. The pathway is induced by the cell cycle regulator phosphoprotein p53, or an equivalent protein, and ends when the execution phase of apoptosis is triggered.

Identifier: GO:0072332
Synonyms: intrinsic apoptotic signaling pathway by signal transduction by p53 class mediator
Parent terms: is a signal transduction by p53 class mediator; is a intrinsic apoptotic signaling pathway
Child terms with annotated genes: intrinsic apoptotic signaling pathway in response to DNA damage by p53 class mediator (5)
Aspect: biological process
Evidence codes: IBA biological aspect of ancestor; IEA electronic annotation; ISS sequence or structural similarity

Genes annotated directly (5):
- ppp1r13bb (protein phosphatase 1, regulatory subunit 13Bb): involved in, IBA; IEA
- ppp1r13ba (protein phosphatase 1, regulatory subunit 13Ba): involved in, IBA; IEA
- jmy (junction mediating and regulatory protein, p53 cofactor): involved in, IBA
- tp53bp2b (tumor protein p53 binding protein, 2b): involved in, IBA; IEA
- znf385b (zinc finger protein 385B): involved in, ISS

Further genes annotated to more specific terms (5):
bag6l, phlda3, tmem109, tp53, xrcc5
